# gamma-aminobutyric acid:proton symporter activity

Organism: Rattus norvegicus
Source: Gene Ontology annotations
Aspect: molecular function
Evidence codes: EXP inferred from experiment; ISO sequence orthology; ISS sequence or structural similarity

Enables the transfer of a solute or solutes from one side of a membrane to the other according to the reaction: gamma-aminobutyric acid(out) + H+(out) = gamma-aminobutyric acid(in) + H+(in).

Genes annotated directly (2):
- Slc36a1 (solute carrier family 36 member 1): enables, EXP PMID:11390972; EXP PMID:12598615; ISO
- Slc36a2 (solute carrier family 36 member 2): enables, ISS; ISO

Identifier: GO:0015495
Synonyms: 4-aminobutanoate:hydrogen symporter activity; 4-aminobutanoate:proton symporter activity; 4-aminobutyrate:hydrogen symporter activity; 4-aminobutyrate:proton symporter activity; GABA:hydrogen symporter activity; GABA:proton symporter activity
Parent terms: is a amino acid:proton symporter activity; is a gamma-aminobutyric acid transmembrane transporter activity; is a secondary active monocarboxylate transmembrane transporter activity
